Crocidura orii: curated Gene Ontology annotations
Source: UniProt-GOA
Evidence codes: ISS sequence or structural similarity

mitochondrial inner membrane (cellular component, GO:0005743)
- MT-CYB (Cytochrome b): located in, ISS
